Organism: Homo sapiens
Source: GTRD 20.06 (part 1 of 3)
Method: at least one ChIP-seq meta-cluster of the factor in the promoter, -1000 to +100 bp from the transcription start site

Bound genes (7462):
AAAS, AACS, AAK1, AANAT, AAR2, AARS2, AASDH, AATBC, ABAT, ABCA17P, ABCA2, ABCA7, ABCB10, ABCB6, ABCB9, ABCC13, ABCC4, ABCC5, ABCD4, ABCE1, ABCF1, ABCF3, ABCG2, ABCG4, ABHD10,
ABHD14A, ABHD14A-ACY1, ABHD14B, ABHD16A, ABHD17A, ABHD18, ABHD2, ABHD4, ABHD5, ABI2, ABITRAM, ABL1, ABRAXAS1, ABT1, ABTB1, ABTB2, AC001226.1, AC002310.2, AC002310.4, AC003102.1, AC004471.1, AC004771.3, AC004771.4, AC004803.1, AC004825.2,
AC004839.2, AC004908.2, AC005332.4, AC005342.1, AC005523.1, AC005614.1, AC005696.1, AC005696.2, AC005779.2, AC005785.1, AC005786.2, AC005920.1, AC006449.6, AC007637.1, AC007656.2, AC007834.1, AC007881.3, AC008115.1, AC008608.2, AC008622.2, AC008667.3, AC008667.4, AC008686.1, AC008734.2, AC008735.1,
AC008735.2, AC008764.6, AC009061.1, AC009118.2, AC009126.1, AC009133.4, AC009309.1, AC009403.2, AC010198.1, AC010205.1, AC010271.2, AC010336.1, AC010487.3, AC010654.1, AC010761.2, AC010913.1, AC010973.2, AC010997.5, AC011466.1, AC011815.1, AC011899.3, AC012306.2, AC012313.7, AC012313.9, AC012358.3,
AC012368.1, AC012485.1, AC012531.1, AC013394.1, AC013565.3, AC013726.1, AC015712.1, AC015795.1, AC015849.2, AC016027.1, AC016396.2, AC016405.2, AC016773.1, AC017083.1, AC018521.4, AC018653.1, AC019103.1, AC020659.2, AC020910.5, AC021016.3, AC021188.1, AC022007.1, AC022098.4, AC022144.1, AC022146.2,
AC022154.1, AC022364.1, AC022613.2, AC022784.3, AC024267.6, AC024575.1, AC024651.2, AC025048.1, AC025262.1, AC026202.2, AC026471.1, AC026770.1, AC026803.2, AC027307.1, AC034102.6, AC048341.2, AC053503.5, AC064801.1, AC064836.3, AC067750.1, AC068205.2, AC068385.1, AC068724.1, AC069148.1, AC069213.1,
AC073046.1, AC073263.2, AC073314.1, AC074050.2, AC078795.1, AC078909.1, AC078929.1, AC079305.1, AC079305.3, AC079447.1, AC079801.1, AC080013.5, AC084018.1, AC084018.2, AC084125.1, AC084211.1, AC084871.1, AC087239.1, AC087289.2, AC087393.2, AC087623.2, AC087752.3, AC090115.1, AC090360.1, AC090527.3,
AC090607.5, AC090630.1, AC090844.2, AC092117.1, AC092143.2, AC092468.1, AC092567.1, AC092720.1, AC092807.3, AC092944.1, AC093152.1, AC093503.1, AC096920.1, AC098850.2, AC098934.4, AC099343.2, AC099524.1, AC099811.5, AC100778.3, AC100830.2, AC100835.1, AC103591.3, AC104123.1, AC104187.1, AC104534.1,
AC104564.4, AC105935.1, AC106028.2, AC106820.4, AC107294.1, AC110285.6, AC110769.2, AC112236.2, AC112907.3, AC114730.1, AC114956.3, AC116036.2, AC116351.2, AC117394.2, AC118553.1, AC126177.3, AC128687.2, AC133550.3, AC133919.2, AC134349.1, AC134682.1, AC134772.1, AC135178.4, AC135782.3, AC136475.4,
AC137590.2, AC137630.3, AC138466.1, AC138512.1, AC139149.1, AC139887.1, AC142472.1, AC144831.1, AC145207.2, AC145285.3, AC145285.6, AC147067.1, AC243585.2, AC244453.2, AC245140.2, AC245884.1, AC254629.1, AC254633.1, ACAA2, ACACB, ACADM, ACAP3, ACAT1, ACAT2, ACBD7,
ACD, ACE, ACER3, ACHE, ACKR2, ACLY, ACO1, ACOT13, ACOX3, ACP1, ACP2, ACP5, ACSF3, ACSL4, ACSL6, ACSS2, ACTB, ACTG1, ACTG1P25, ACTL6A, ACTL6B, ACTN1, ACTN1-DT, ACTN4, ACTR10,
ACTR1B, ACTR3, ACTR3C, ACTR5, ACVR1, ACVR1B, ACVR2B, ACY1, ACYP1, ACYP2, ADA, ADAM10, ADAM17, ADAM19, ADAMTS3, ADAMTSL4, ADAMTSL5, ADAP2, ADARB1, ADAT1, ADAT2, ADCK2, ADCK5, ADCY3, ADCY7,
ADCY9, ADD1, ADD3, ADD3-AS1, ADGRA2, ADGRB3, ADGRE5, ADGRL1, ADGRV1, ADIPOR1, ADIPOR2, ADM2, ADNP, ADNP-AS1, ADPRH, ADPRS, ADSL, ADSS1, ADSS2, AEBP2, AEN, AF067845.5, AF111167.1, AF127936.1, AFF1,
AFF4, AFF4-DT, AFG2B, AFG3L2, AFMID, AFTPH, AGA, AGAP3, AGBL4, AGFG1, AGK, AGK-DT, AGL, AGO1, AGO4, AGPAT1, AGPAT3, AGRN, AGTRAP, AHCYL2, AHDC1, AHI1, AHI1-DT, AHSA2P, AIDA,
AIFM2, AIG1, AJUBA, AK1, AK2, AK3, AK4, AK6, AK7, AK9, AKAIN1, AKAP1, AKAP1-DT, AKAP10, AKAP17A, AKAP5, AKAP7, AKAP8, AKAP9, AKR7A2, AKT1S1, AL008635.1, AL020997.2, AL022157.1, AL022313.2,
AL023803.3, AL023806.1, AL031186.1, AL031432.3, AL031665.2, AL031709.1, AL035420.3, AL109945.1, AL117379.1, AL118522.1, AL121906.1, AL135905.1, AL136131.3, AL136301.1, AL137856.1, AL138762.1, AL138831.2, AL138966.2, AL139287.1, AL139384.2, AL139412.1, AL157888.1, AL157904.1, AL158151.3, AL160313.1,
AL161729.1, AL161756.1, AL161785.3, AL162171.1, AL162311.3, AL162386.2, AL353771.1, AL353801.3, AL353803.4, AL354892.1, AL355001.2, AL356859.1, AL357078.1, AL357314.1, AL358472.4, AL358473.1, AL358613.2, AL359397.1, AL359636.1, AL359710.1, AL359711.2, AL359915.1, AL390860.1, AL391069.3, AL392172.1,
AL499627.1, AL513320.1, AL590714.1, AL591845.1, AL592295.4, AL627171.1, AL645608.7, AL645608.8, AL645939.4, AL691432.2, ALAD, ALAS1, ALDH1A2, ALDH1L2, ALDH2, ALDH4A1, ALDH9A1, ALDOA, ALDOC, ALG1, ALG11, ALG3, ALG5, ALG6, ALG8,
ALG9, ALKBH2, ALKBH3, ALKBH4, ALMS1, ALOX12B, ALOX5, ALOXE3, ALYREF, AMD1, AMDHD2, AMER1, AMFR, AMH, AMMECR1L, AMN1, AMOTL1, AMPD2, AMPD3, ANAPC10, ANAPC11, ANAPC16, ANAPC5, ANG, ANGEL1,
ANGPTL4, ANK1, ANKEF1, ANKFY1, ANKH, ANKLE2, ANKMY2, ANKRD11, ANKRD12, ANKRD13A, ANKRD13B, ANKRD13D, ANKRD16, ANKRD17, ANKRD17-DT, ANKRD19P, ANKRD20A11P, ANKRD23, ANKRD24, ANKRD31, ANKRD33, ANKRD33BP1, ANKRD34C-AS1, ANKRD36, ANKRD36B,
ANKRD39, ANKRD40, ANKRD50, ANKRD54, ANKRD6, ANKRD62, ANKRD9, ANKS1A, ANKS3, ANKS6, ANLN, ANO10, ANO7, ANO8, ANO9, ANP32A, ANP32E, ANPEP, ANTKMT, ANTXR2, ANXA2, ANXA2R, ANXA4, ANXA5, ANXA6,
AOPEP, AP000347.2, AP000547.3, AP000892.1, AP000944.1, AP001107.2, AP001107.3, AP001160.2, AP001160.3, AP001178.1, AP001267.4, AP001269.4, AP001437.1, AP001453.1, AP003068.1, AP003119.3, AP003419.2, AP003555.2, AP004609.1, AP005329.3, AP006287.2, AP006621.1, AP1G2, AP1S1, AP1S2,
AP2A1, AP2A2, AP2B1, AP2M1, AP2S1, AP3B1, AP3D1, AP3M1, AP3S2, AP5B1, AP5Z1, APBA2, APBB2, APC, APH1B, API5, APLP1, APMAP, APOO, APPBP2, APPL1, APPL2, APTR, APTX, AQP10,
AQP8, ARAP1, ARAP3, ARCN1, AREG, ARF1, ARF4, ARFGAP2, ARFGAP3, ARFGEF1, ARFGEF1-DT, ARFIP2, ARFRP1, ARHGAP1, ARHGAP12, ARHGAP21, ARHGAP22, ARHGAP29, ARHGAP29-AS1, ARHGAP31-AS1, ARHGAP33, ARHGAP4, ARHGAP40, ARHGAP45, ARHGAP5,
ARHGEF1, ARHGEF11, ARHGEF12, ARHGEF19, ARHGEF2, ARHGEF2-AS2, ARHGEF3, ARHGEF6, ARID1A, ARID1B, ARID2, ARID3A, ARID3B, ARID4A, ARL1, ARL15, ARL2, ARL2-SNX15, ARL4A, ARL6IP4, ARL6IP5, ARL8A, ARL8B, ARMC10, ARMC5,
ARMC7, ARMC9, ARMH1, ARMH3, ARMH4, ARPC3, ARPC4, ARPC4-TTLL3, ARPC5, ARPC5L, ARPP19, ARRDC2, ARRDC3, ARRDC3-AS1, ARRDC4, ARSA, ARSD, ARSK, ART4, ART5, ARV1, ASAH1, ASAH2B, ASB1, ASB16-AS1,
ASB6, ASCC1, ASCC2, ASCC3, ASH1L, ASH2L, ASIC1, ASIC4, ASL, ASPDH, ASPHD1, ASPNAT, ASPSCR1, ASTE1, ASXL1, ASXL2, ATAD1, ATAD2, ATAD3B, ATAT1, ATE1, ATF1, ATF3, ATF4, ATF5,
ATF7, ATF7-NPFF, ATF7IP2, ATG13, ATG14, ATG16L1, ATG16L2, ATG2A, ATG4B, ATG5, ATIC, ATL1, ATL2, ATL3, ATMIN, ATN1, ATOSB, ATOX1, ATP10D, ATP13A2, ATP13A3, ATP1A1, ATP1A1-AS1, ATP23, ATP2A3,
ATP2B4, ATP2C1, ATP4A, ATP5F1A, ATP5F1B, ATP5IF1, ATP5MC3, ATP5ME, ATP5MK, ATP5PD, ATP5PF, ATP6AP1, ATP6AP1-DT, ATP6V0C, ATP6V0D1, ATP6V0D1-DT, ATP6V0E1, ATP6V1B2, ATP6V1C1, ATP6V1E2, ATP6V1F, ATP7A, ATP7B, ATP8A2, ATPAF1,
ATR, ATRAID, ATRN, ATXN1L, ATXN2, ATXN2-AS, ATXN2L, ATXN7L1, ATXN7L3B, AUP1, AURKB, AVL9, AVPI1, AXIN2, AXL, AZI2, B3GALNT2, B3GALT4, B3GALT9, B3GLCT, B3GNT5, B4GALNT1, B4GALT1, B4GALT1-AS1, B4GALT3,
B4GALT4, B4GALT7, B9D1, BABAM2, BACH2, BAG2, BAG3, BAG4, BAG6, BAHCC1, BAHD1, BAIAP2, BAIAP2-DT, BAIAP2L1, BAMBI, BAP1, BARHL1, BAX, BAZ1A, BAZ2A, BBC3, BBLN, BBOF1, BBS1, BBS10,
BBS2, BBS7, BBS7-DT, BCAN-AS2, BCAP29, BCAP31, BCAR1, BCAR3, BCAS4, BCAT1, BCAT2, BCDIN3D, BCDIN3D-AS1, BCKDHA, BCKDHB, BCKDK, BCL2L1, BCL2L11, BCL2L12, BCL2L13, BCL6, BCL7B, BCL7C, BCL9L, BCLAF1,
BCOR, BCORL1, BDNF-AS, BECN1, BEND3, BEND6, BEND7, BFSP1, BHLHE40, BHLHE40-AS1, BICD1, BICD2, BICDL1, BICRA, BICRAL, BIN1, BIRC2, BIRC5, BIRC6, BIVM, BLM, BLMH, BLOC1S1, BLOC1S3, BLOC1S6,
BLTP1, BMF, BMI1, BMP2K, BMP2K-DT, BMP6, BMP8A, BMPR1A, BMPR2, BMS1P4, BMS1P4-AGAP5, BNIP2, BNIP3, BOD1L1, BOLA1, BOLA3, BOLA3-DT, BOP1, BORA, BORCS5, BPHL, BPTF, BRAF, BRCA2, BRD1,
BRD10, BRD2, BRD3, BRD3OS, BRD4, BRD7, BRD9, BRI3, BRK1, BRMS1, BROX, BRPF3, BRSK2, BRWD1, BSCL2, BSDC1, BSG, BTAF1, BTBD2, BTBD7, BTBD9, BTD, BTF3L4, BTG2, BTG2-DT,
BTG3, BTNL12P, BUB3, BUD13, BUD13-DT, BUD23, BUD31, BX255925.1, BX284668.6, BX323046.1, BZW1, BZW1-AS1, BZW2, C10orf53, C10orf95-AS1, C11orf21, C11orf24, C11orf58, C11orf68, C11orf71, C12orf76, C14orf39, C14orf93, C15orf40, C16orf86,
C17orf114, C17orf58, C17orf75, C18orf32, C18orf54, C19orf25, C19orf47, C19orf53, C19orf67, C19orf73, C1GALT1C1, C1GALT1C1L, C1orf105, C1orf167, C1orf174, C1orf35, C1orf52, C1orf53, C1orf56, C1QBP, C1QL1, C1RL, C1RL-AS1, C2, C21orf58,
C21orf91, C22orf46P, C2CD2, C2CD2L, C2CD3, C2CD4B, C2orf15, C2orf42, C2orf68, C2orf69, C2orf76, C2orf92, C3, C3orf18, C3orf38, C3orf70, C3orf86P, C4orf33, C4orf36, C4orf46, C5orf24, C5orf63, C6orf47, C6orf62, C7orf25,
C8orf33, C8orf58, C8orf76, C8orf82, C8orf88, C9, C9orf163, C9orf43, C9orf78, CA1, CA11, CA12, CA5B, CA8, CAAP1, CAB39, CAB39L, CABIN1, CABLES2, CABP1-DT, CACNA2D4, CACNG7, CACUL1, CACYBP, CAD,
CADM1, CALB1, CALCOCO2, CALM1, CALM2, CALM3, CALU, CALY, CAMK1D, CAMK2N1, CAMKMT, CAMLG, CAMTA1, CAMTA2, CAND2, CANT1, CAP1P2, CAPG, CAPN1, CAPN1-AS1, CAPN12, CAPN14, CAPNS1, CAPRIN1, CAPRIN2,
CAPS2, CAPZA1, CAPZB, CARD10, CARD19, CARD8, CARHSP1, CARHSP1-DT, CARM1, CARNMT1, CARS1, CARS2, CASC2, CASKIN1, CASKIN2, CASP2, CASP3, CASP6, CASP9, CASS4, CASTOR1, CASTOR3P, CASZ1, CAT, CATIP-AS1,
CATSPER2P1, CATSPERG, CATSPERQ, CAV1, CAV2-DT, CBARP, CBFA2T2, CBFA2T3, CBFB, CBL, CBLL1, CBLN3, CBX2, CBX3, CBX4, CBX5, CBX6, CBX7, CBX8, CBY1, CC2D1B, CCAR2, CCDC102A, CCDC106, CCDC107,
CCDC112, CCDC12, CCDC121, CCDC125, CCDC126, CCDC13, CCDC134, CCDC136, CCDC137, CCDC137P1, CCDC138, CCDC15, CCDC157, CCDC17, CCDC18, CCDC24, CCDC34, CCDC42, CCDC6, CCDC63, CCDC68, CCDC69, CCDC7, CCDC77, CCDC78,
CCDC8, CCDC82, CCDC85A, CCDC86, CCDC88A, CCDC88B, CCDC9, CCDC91, CCDC97, CCDC9B, CCHCR1, CCM2, CCNB1, CCNC, CCND1, CCND3, CCNDBP1, CCNE1, CCNE2, CCNF, CCNG1, CCNI, CCNL1, CCNL2, CCNQ,
CCNT1, CCNY, CCNYL1, CCPG1, CCR5AS, CCRL2, CCSAP, CCT4, CCT5, CCT6A, CCT6B, CCT6P1, CCT6P3, CCT7, CCZ1P1, CD101-AS1, CD151, CD164, CD164L2, CD19, CD226, CD320, CD44, CD44-DT, CD46,
CD46P1, CD59, CD63, CD63-AS1, CD72, CD83, CDAN1, CDC14A, CDC14B, CDC20B, CDC25A, CDC25B, CDC25C, CDC27, CDC37, CDC40, CDC42, CDC42EP2, CDC42EP4, CDC42SE1, CDCA5, CDCA7P1, CDH13-AS2, CDH24, CDHR2,
CDHR3, CDK11A, CDK11B, CDK13, CDK17, CDK18, CDK19, CDK4, CDK5, CDK5R1, CDK5RAP1, CDK5RAP3, CDK6, CDK9, CDKL1, CDKL3, CDKN1A, CDKN1B, CDKN2AIP, CDKN2C, CDKN2D, CDKN3, CDR2, CDR2-DT, CDR2L,
CDRT15P3, CDS1, CDS2, CDT1, CDV3, CDYL, CDYL-AS1, CEBPA, CEBPA-DT, CELA2B, CELF1, CELF2, CELF5, CELF6, CELSR2, CEMIP2, CEMP1, CENATAC, CEND1, CENPA, CENPB, CENPH, CENPI, CENPM, CENPO,
CENPP, CENPQ, CENPT, CENPU, CENPV, CENPW, CEP120, CEP131, CEP135, CEP164, CEP170, CEP20, CEP250, CEP295, CEP55, CEP57, CEP68, CEP70, CEP78, CEP83, CEP83-DT, CEP85, CEP95, CERCAM, CERK,
CERS4, CERS6, CFAP20DC, CFAP221, CFAP251, CFAP263, CFAP418, CFAP43, CFAP52, CFAP68, CFAP69, CFAP74, CFAP77, CFAP97, CFAP99, CFL1, CFL1P1, CFL2, CFLAR, CGB7, CGGBP1, CGN, CGRRF1, CHAC2, CHCHD1,
CHCHD10, CHCHD2, CHCHD2P1, CHCHD4, CHCHD6, CHCT1, CHD1, CHD2, CHD4, CHD6, CHD7, CHD9, CHERP, CHFR, CHIC2, CHML, CHMP1B, CHMP2A, CHMP2B, CHMP3, CHMP4B, CHMP4C, CHMP6, CHN1, CHP1,
CHPF, CHPT1, CHRNB2, CHROMR, CHST11, CHSY1, CHTF18, CIAO1, CIAO3, CIBAR1, CIBAR1-DT, CIC, CIDECP1, CINP, CIP2A, CIPC, CIRBP, CIRSR, CISD1, CISD3, CISH, CITED2, CITED4, CIZ1, CKAP2,
CKAP2-DT, CKAP5, CKB, CKLF, CKLF-CMTM1, CKMT2-AS1, CKS1B, CLASP2, CLCC1, CLCN3, CLCN4, CLCN5, CLCN6, CLCN7, CLDN14-AS1, CLDN6, CLDND1, CLDND1-AS1, CLEC16A, CLEC4OP, CLGN, CLHC1, CLIC1, CLINT1, CLK3,
CLK4, CLOCK, CLP1, CLPP, CLPTM1, CLPTM1L, CLPX, CLTA, CLTB, CLTC, CLTCL1, CLUH, CLYBL, CMBL, CMC1, CMC2, CMIP, CMPK2, CMTM4, CMTR1, CNBD2, CNBP, CNEP1R1, CNGA1, CNGA4,
CNIH1, CNIH2, CNIH3, CNNM4, CNOT12, CNOT2, CNOT4, CNOT6L, CNOT7, CNOT8, CNOT9, CNP, CNPPD1, CNPY2, CNPY4, CNST, CNTRL, COA1, COA6, COA6-AS1, COA7, COCH, COG1, COG8, COL18A1,
COL23A1, COL9A2, COLEC11, COLGALT1, COMMD1, COMMD10, COMMD2, COMMD4, COMMD7, COMMD8, COMTD1, COPB1, COPS5, COPS6, COPS7A, COPS7B, COPS8, COPS8-DT, COPS9, COPZ1, COQ10B, COQ2, COQ5, COQ6, COQ7,
COQ7-DT, COQ8A, COQ8B, CORO1A, CORO1B, CORO1C, CORO6, COSMOC, COTL1, COX10, COX10-DT, COX15, COX17, COX20, COX4I2, COX5B, COX8CP1, COXFA4, CPAMD8, CPAP, CPB2-AS1, CPD, CPEB3, CPED1, CPLANE2,
CPM, CPNE1, CPNE5, CPNE7, CPNE8, CPOX, CPQ, CPSF2, CPSF4, CPT1A, CPT2, CPZ, CR1L, CR2, CRACR2A, CRACR2B, CRADD, CRAMP1, CRAT, CRBN, CREB3, CREBBP, CREBL2, CREBRF, CREG1,
CREG2, CRELD1, CREM, CRLF1, CRLF3, CRPPA, CRPPA-AS1, CRTC2, CRTC3, CRTC3-AS1, CRY1, CRY2, CRYBB2P1, CRYBG1, CRYL1, CSE1L, CSE1L-DT, CSK, CSNK1E, CSNK1G1, CSNK1G2, CSNK2A1, CSNK2A2, CSNK2B, CSPG4,
CSPP1, CSRNP1, CTBP1-DT, CTBP2, CTBS, CTCFL, CTDNEP1, CTDSP1, CTDSP2, CTDSPL2, CTNNA1, CTNNA1-AS1, CTNNBIP1, CTNNBL1, CTPS2, CTSA, CTSB, CTSC, CTSH, CTSL, CTSV, CTSZ, CTTN, CTTNBP2NL, CUEDC2,
CUL4B, CUL5, CUL7, CUL9, CUTA, CUTC, CUX1, CWC15, CXorf38, CXorf58, CXXC5, CXXC5-AS1, CYB561, CYB561D2, CYB5D1, CYB5D2, CYB5R3, CYB5R4, CYB5R5, CYBC1, CYBRD1, CYCS, CYFIP1, CYFIP2, CYLD,
CYP20A1, CYP26A1, CYP2E1, CYP2R1, CYP2S1, CYP39A1, CYP46A1, CYP4V2, CYP51A1, CYP51A1-AS1, CYREN, CYRIB, CYSRT1, CYSTM1, CYTH1, CYTH3, D2HGDH, DAB1, DAB2, DAGLB, DALRD3, DAP, DAP-DT, DAPK1, DAPK2,
DAPK3, DAXX, DAZAP1, DBF4, DBI, DBIL5P, DBNDD1, DBNL, DBP, DBR1, DCAF1, DCAF11, DCAF12, DCAF13, DCAF15, DCAF17, DCAF5, DCAF7, DCAF8, DCAKD, DCBLD1, DCDC1, DCHS2, DCK, DCP1A,
DCP1B, DCP2, DCTD, DCTN2, DCTN6, DCTN6-DT, DCUN1D1, DCUN1D2, DCUN1D3, DCXR, DCXR-DT, DDAH2, DDB1, DDB2, DDI2, DDIT3, DDIT4, DDOST, DDX1, DDX23, DDX39A, DDX3X, DDX47, DDX5, DDX51,
DDX55, DDX59, DDX59-AS1, DDX6, DDX60L, DEAF1, DECR2, DEDD, DEDD2, DEF8, DEGS1, DENND10, DENND1B, DENND4A, DENND4B, DENND5B, DENND5B-AS1, DENND6B, DEPDC1, DEPDC1B, DEPDC5, DEPDC7, DERA, DERL1, DERL2,
DESI1, DESI2, DEXI, DGCR2, DGKA, DGKD, DGKQ, DGKZ, DGLUCY, DGUOK-AS1, DHCR7, DHCR7-DT, DHDDS, DHDH, DHFR, DHH-AS1, DHRS1, DHRS11, DHRS12, DHRS13, DHRS4, DHRS4-AS1, DHRS7, DHTKD1, DHX15,
DHX16, DHX33, DHX34, DHX35, DHX57, DIAPH1, DIDO1, DIP2A, DIPK1B, DIPK2A, DIS3L2, DIXDC1, DKC1, DKFZP434A062, DKKL1, DLC1, DLD, DLG3, DLG4, DLGAP1-AS6, DLGAP4-AS1, DLL4, DLX2, DLX2-DT, DMAC2L,
DMAP1, DMGDH, DMTF1, DMTF1-AS1, DMTN, DMWD, DNAAF3, DNAAF5, DNAAF6, DNAAF8, DNAAF9, DNAH14, DNAH2, DNAI7, DNAJA1, DNAJA2, DNAJA2-DT, DNAJB11, DNAJB12, DNAJB14, DNAJB2, DNAJB4, DNAJB5, DNAJB5-DT, DNAJB6,
DNAJC11, DNAJC13, DNAJC14, DNAJC19, DNAJC2, DNAJC21, DNAJC24, DNAJC27, DNAJC27-AS1, DNAJC3-DT, DNAJC30, DNAJC5, DNAJC6, DNAJC9-AS1, DNAL1, DNAL4, DNASE1L1, DNASE1L2, DNLZ, DNM1, DNM1L, DNM2, DNMBP, DNMT3A, DNPEP,
DNPEP-AS1, DNPH1, DOCK11, DOCK2, DOCK9, DOK1, DOK3, DOK4, DONSON, DORIP1, DOT1L, DPH1, DPH5, DPH5-DT, DPH7, DPM1, DPM2, DPP3, DPP7, DPP9, DPY19L2P3, DPY19L3, DPY19L3-DT, DPY19L4, DPY30,
DPYD, DPYSL2, DR1, DRAM1, DRAP1, DRC4, DRC5, DRC8, DRG1, DRG2, DSC2, DSCC1, DSEL-AS1, DSN1, DST, DSTN, DTD1, DTNB, DTNBP1, DTWD1, DTWD2, DTX2, DTX3L, DTYMK, DUS1L,
DUS2, DUS3L, DUSP10, DUSP16, DUSP26, DUSP3, DUSP4, DUSP7, DUX4L18, DVL1, DVL2, DXO, DYDC2, DYM, DYNC1I1, DYNC2I1, DYNC2I2, DYNLL1, DYNLT2, DYRK1A, DYRK3, DYRK3-AS1, DYRK4, DYSF, DZIP3,
E2F3, E2F5, E2F6, E2F7, E4F1, EAF1, EAF2, EAPP, EARS2, EBAG9, EBF1, EBF2, EBI3, EBPL, ECD, ECE1, ECE2, ECH1, ECHDC1, ECI1, ECI2, ECI2-DT, ECSIT, EDARADD, EDC4,
EDEM1, EDEM2, EDF1, EED, EEF1A1, EEF1A2, EEF1AKMT2, EEF1B2, EEF1D, EEF1E1, EEF2, EEF2K, EEFSEC, EEIG2, EEPD1, EFCAB12, EFCAB13, EFCAB14, EFEMP2, EFHC1, EFHD1, EFHD2, EFL1, EFNA1, EFNA3,
EFNA4, EFNA4-EFNA3, EFR3A, EGFL7, EGLN2, EGR2, EHD1, EHD2, EHD3, EHD4, EHHADH, EHMT2, EIF1, EIF1B, EIF2AK1, EIF2AK2, EIF2B1, EIF2B3, EIF2B4, EIF2B5, EIF2D, EIF2S2, EIF3B, EIF3D, EIF3G,
EIF3H, EIF3K, EIF3L, EIF3M, EIF4A1, EIF4A2, EIF4B, EIF4E2, EIF4EBP2, EIF4EBP3, EIF4G1, EIF4H, EIF5A, EIF5B, EIF6, EIPR1, ELAC1, ELAPOR2, ELAVL1, ELF2, ELF4, ELFN1-AS1, ELK4, ELL, ELOA-AS1,
ELOB, ELOVL1, ELOVL3, ELOVL6, ELOVL7, ELP1, ELP2, ELP5, ELP6, EMC1, EMC10, EMC2, EMC3, EME2, EMID1, EML2, EML6, EMP2, EN2, EN2-DT, ENAM, ENDOD1, ENGASE, ENHO, ENKD1,
ENKUR, ENO1, ENO1-AS1, ENO3, ENOPH1, ENOX2, ENPP3, ENSG00000004866, ENSG00000063587, ENSG00000105793, ENSG00000111671, ENSG00000111850, ENSG00000115239, ENSG00000120709, ENSG00000124224, ENSG00000124593, ENSG00000139323, ENSG00000144455, ENSG00000144785, ENSG00000145075, ENSG00000145391, ENSG00000145979, ENSG00000151327, ENSG00000154874, ENSG00000156273,
ENSG00000158169, ENSG00000159216, ENSG00000159239, ENSG00000159712, ENSG00000164053, ENSG00000166848, ENSG00000167774, ENSG00000168852, ENSG00000169093, ENSG00000170919, ENSG00000171570, ENSG00000176124, ENSG00000176933, ENSG00000178636, ENSG00000179101, ENSG00000181135, ENSG00000181222, ENSG00000184414, ENSG00000186184, ENSG00000186448, ENSG00000188002, ENSG00000188185, ENSG00000188223, ENSG00000196605, ENSG00000197182,
ENSG00000197536, ENSG00000197912, ENSG00000197943, ENSG00000198106, ENSG00000198211, ENSG00000198948, ENSG00000203497, ENSG00000203706, ENSG00000203709, ENSG00000203761, ENSG00000203804, ENSG00000204055, ENSG00000204060, ENSG00000204685, ENSG00000205361, ENSG00000205534, ENSG00000206145, ENSG00000206417, ENSG00000206549, ENSG00000206828, ENSG00000212127, ENSG00000213160, ENSG00000213560, ENSG00000213888, ENSG00000213999,
ENSG00000214189, ENSG00000214369, ENSG00000214796, ENSG00000215023, ENSG00000215067, ENSG00000215154, ENSG00000215237, ENSG00000215464, ENSG00000215790, ENSG00000215838, ENSG00000215878, ENSG00000216775, ENSG00000217643, ENSG00000217801, ENSG00000220804, ENSG00000223473, ENSG00000223478, ENSG00000223508, ENSG00000223745, ENSG00000224063, ENSG00000224086, ENSG00000224311, ENSG00000224418, ENSG00000224505, ENSG00000224620,
ENSG00000224988, ENSG00000225173, ENSG00000225264, ENSG00000225446, ENSG00000225675, ENSG00000225693, ENSG00000225760, ENSG00000225806, ENSG00000225975, ENSG00000225981, ENSG00000226200, ENSG00000226314, ENSG00000226355, ENSG00000226435, ENSG00000226553, ENSG00000226803, ENSG00000226853, ENSG00000226864, ENSG00000226912, ENSG00000226933, ENSG00000226944, ENSG00000227110, ENSG00000227141, ENSG00000227175, ENSG00000227540,
ENSG00000227543, ENSG00000227589, ENSG00000227671, ENSG00000227775, ENSG00000227953, ENSG00000228043, ENSG00000228144, ENSG00000228274, ENSG00000228283, ENSG00000228288, ENSG00000228323, ENSG00000228327, ENSG00000228624, ENSG00000228702, ENSG00000228782, ENSG00000228917, ENSG00000229237, ENSG00000229388, ENSG00000229666, ENSG00000229715, ENSG00000229947, ENSG00000230104, ENSG00000230185, ENSG00000230641, ENSG00000230899,
ENSG00000230910, ENSG00000231160, ENSG00000231188, ENSG00000231294, ENSG00000231513, ENSG00000231643, ENSG00000231770, ENSG00000231793, ENSG00000231840, ENSG00000231856, ENSG00000231881, ENSG00000231920, ENSG00000232065, ENSG00000232298, ENSG00000232332, ENSG00000232412, ENSG00000232504, ENSG00000232912, ENSG00000233058, ENSG00000233155, ENSG00000233246, ENSG00000233483, ENSG00000233509, ENSG00000233511, ENSG00000233529,
ENSG00000233797, ENSG00000233806, ENSG00000233825, ENSG00000234219, ENSG00000234233, ENSG00000234494, ENSG00000234509, ENSG00000234556, ENSG00000234636, ENSG00000234927, ENSG00000235010, ENSG00000235058, ENSG00000235079, ENSG00000235151, ENSG00000235189, ENSG00000235214, ENSG00000235910, ENSG00000235924, ENSG00000235945, ENSG00000236153, ENSG00000236269, ENSG00000236380, ENSG00000236514, ENSG00000236519, ENSG00000236617,
ENSG00000237004, ENSG00000237249, ENSG00000237436, ENSG00000237438, ENSG00000237517, ENSG00000237525, ENSG00000237753, ENSG00000237854, ENSG00000238123, ENSG00000238132, ENSG00000238188, ENSG00000238287, ENSG00000239523, ENSG00000239569, ENSG00000239985, ENSG00000240063, ENSG00000240429, ENSG00000240790, ENSG00000240875, ENSG00000242073, ENSG00000244036, ENSG00000244513, ENSG00000244560, ENSG00000244627, ENSG00000244879,
ENSG00000245156, ENSG00000245281, ENSG00000245322, ENSG00000245552, ENSG00000245750, ENSG00000246250, ENSG00000246263, ENSG00000247324, ENSG00000248015, ENSG00000248235, ENSG00000248275, ENSG00000248503, ENSG00000249085, ENSG00000249249, ENSG00000249572, ENSG00000249650, ENSG00000250061, ENSG00000250159, ENSG00000250222, ENSG00000250264, ENSG00000250762, ENSG00000251015, ENSG00000251161, ENSG00000251396, ENSG00000252211,
ENSG00000253133, ENSG00000253258, ENSG00000253390, ENSG00000253552, ENSG00000253603, ENSG00000253653, ENSG00000253669, ENSG00000253695, ENSG00000253720, ENSG00000253882, ENSG00000253917, ENSG00000253981, ENSG00000254333, ENSG00000254483, ENSG00000254610, ENSG00000254635, ENSG00000254678, ENSG00000254680, ENSG00000254732, ENSG00000254791, ENSG00000254854, ENSG00000254929, ENSG00000254979, ENSG00000255121, ENSG00000255136,
ENSG00000255139, ENSG00000255145, ENSG00000255254, ENSG00000255517, ENSG00000255568, ENSG00000255606, ENSG00000255663, ENSG00000255835, ENSG00000255872, ENSG00000255921, ENSG00000255992, ENSG00000256028, ENSG00000256377, ENSG00000256407, ENSG00000256594, ENSG00000256632, ENSG00000256825, ENSG00000256950, ENSG00000256966, ENSG00000257052, ENSG00000257126, ENSG00000257155, ENSG00000257718, ENSG00000257800, ENSG00000258017,
ENSG00000258072, ENSG00000258101, ENSG00000258186, ENSG00000258256, ENSG00000258285, ENSG00000258311, ENSG00000258376, ENSG00000258384, ENSG00000258457, ENSG00000258539, ENSG00000258633, ENSG00000258653, ENSG00000258655, ENSG00000258658, ENSG00000258704, ENSG00000258728, ENSG00000258790, ENSG00000258957, ENSG00000259003, ENSG00000259059, ENSG00000259132, ENSG00000259164, ENSG00000259171, ENSG00000259215, ENSG00000259285,
ENSG00000259319, ENSG00000259347, ENSG00000259349, ENSG00000259424, ENSG00000259522, ENSG00000259595, ENSG00000259685, ENSG00000259687, ENSG00000259717, ENSG00000259753, ENSG00000259755, ENSG00000259784, ENSG00000259788, ENSG00000259826, ENSG00000259827, ENSG00000259984, ENSG00000260000, ENSG00000260051, ENSG00000260081, ENSG00000260101, ENSG00000260170, ENSG00000260213, ENSG00000260352, ENSG00000260430, ENSG00000260493

Factor: HMGN3 (high mobility group nucleosomal binding domain 3)
